microRNA set: Down Syndrome
Species: Homo sapiens
Database: miEAA, MNDR precursor

microRNAs (12):
hsa-mir-1184-1, hsa-mir-124-2, hsa-mir-124-3, hsa-mir-151a, hsa-mir-1972-1, hsa-mir-203a, hsa-mir-371a, hsa-mir-451a, hsa-mir-486-1, hsa-mir-509-1, hsa-mir-663a, hsa-mir-664a
